# protein heterotetramerization

Organism: Danio rerio
Source: Gene Ontology annotations
Aspect: biological process
Evidence codes: ISS sequence or structural similarity

The formation of a protein heterotetramer, a macromolecular structure consisting of four noncovalently associated subunits, of which not all are identical.

Genes annotated directly: involved in, ISS (5):
nudt21, cpsf6, cbr4, pkd2, farsa

Identifier: GO:0051290
Synonyms: protein heterotetramer assembly; protein heterotetramer biosynthesis; protein heterotetramer biosynthetic process; protein heterotetramer formation
Parent terms: is a protein tetramerization; is a protein heterooligomerization
